Organism: Caenorhabditis elegans
Source: WormEnrichr library Coexpression Predicted GO Biological Process 2018
Set type: genes predicted for the term from their co-expression with genes already linked to it

Genes (200):
lin-36, grh-1, let-268, copa-1, klf-1, vacl-14, kcc-1, srpa-72, ppk-3, let-2, eelo-2, F46B6.6, epg-3, aat-4, bli-3, let-754, tufm-2, dhcr-24, Y16B4A.2, mca-3, dpy-8, rsks-1, top-3B, mrck-1, Y56A3A.2,
gon-2, F44E7.4, abcf-3, let-711, let-4, hsp-1, tsg-101, rme-8, eif-3.B, men-1, mab-10, sca-1, gon-1, vps-35, ech-5, pifk-1A, gcn-1, cars-1, uso-1, vab-19, atx-2, ego-2, let-805, cogc-1, tars-1,
coq-8, haf-6, cmtr-1, gfi-1, ntl-3, pcp-3, sec-16A.1, nas-37, nra-2, pdi-3, vab-10, tat-5, wve-1, ssl-1, zyg-8, sec-31, hpo-11, nhx-8, hsp-6, ntl-4, laf-1, pezo-1, hpo-29, gly-3, uba-5,
pdi-2, gap-3, acn-1, rle-1, xrn-1, cnt-1, elo-3, psme-4, mrps-15, par-1, xpd-1, lin-42, phkb-1, K02F3.2, ttc-7, eef-1A.2, wars-1, mlt-10, dre-1, agef-1, nsun-2, meic-1, tln-1, nid-1, ears-1,
acly-1, rack-1, eel-1, srf-3, let-653, cand-1, tftc-1, myrf-1, rbc-1, erfa-3, hsp-60, erm-1, dhhc-8, R06F6.8, etr-1, mppa-1, rabx-5, Y38F2AR.12, vps-11, gsy-1, gck-4, F38A1.8, ama-1, cdc-48.2, algn-7,
copg-1, pigk-1, pigw-1, cra-1, ima-3, unc-116, eat-17, chc-1, rfgp-2, set-27, epg-5, ppgn-1, hecd-1, hsp-3, xpo-3, atad-3, gck-3, pst-1, sel-2, pad-1, Y54E2A.4, emb-9, clh-5, phy-2, ahcy-1,
pab-1, sec-61.A, hyl-2, Y59C2A.2, cul-3, spg-7, nhl-2, dpy-18, pmt-2, C14H10.3, dhhc-7, mars-1, nuo-5, gly-5, spl-1, cogc-4, T04B8.5, smp-2, skih-2, Y41D4A.4, pph-5, unc-52, sqv-6, sqd-1, tag-123,
ctsa-2, dnj-25, T16G12.1, plx-1, pod-2, abce-1, rde-12, atp-2, hxk-2, nol-6, max-2, copb-2, blmp-1, copb-1, fars-1, sec-23, copd-1, him-4, tub-2, vbh-1, snrp-200, eat-6, tfg-1, ccct-1, tsn-1

Gene list: endoplasmic reticulum organization (GO:0007029)
